glycogen storage disease III
Rattus norvegicus, Rat Genome Database disease ontology annotations

A glycogen storage disease that is characterized by an accumulation of abnormal glycogen with short outer chains and that has material basis in homozygous or compound heterozygous mutation in the AGL gene, which encodes the glycogen debrancher enzyme, on chromosome 1p21.

Identifier: DOID:2748
Synonyms: amylo-1,6-glucosidase deficiencies; Amylo 1,6 Glucosidase Deficiency; Cori's Disease; Cori Disease; Coris Disease; Debrancher deficiencies
Parent terms: is a autosomal recessive disease; is a glycogen storage disease
Child terms with annotated genes: Glycogen Storage Disease IIIA (1); Glycogen Storage Disease IIIC (1); Glycogen Storage Disease IIIB (1)
Evidence codes: ISO sequence orthology; ISS sequence or structural similarity

Genes annotated directly (5):
- Afg3l2 (AFG3 like matrix AAA peptidase subunit 2): ISO from ClinVar PMID:25741868
- Agl (amylo-alpha-1,6-glucosidase and 4-alpha-glucanotransferase): ISO from OMIM; ISO from ClinVar PMID:10472540; ISO from GAD PMID:15118671; 2 more | susceptibility, ISO PMID:16705713
- Dock6 (dedicator of cytokinesis 6): ISO from ClinVar PMID:11727201
- Igf1 (insulin-like growth factor 1): ISO from ClinVar PMID:12955720
- Pura (purine rich element binding protein A): ISO from ClinVar PMID:12955720
